GOBP_POSITIVE_REGULATION_OF_RAC_PROTEIN_SIGNAL_TRANSDUCTION
Homo sapiens, MSigDB 2026.2.Hs, GO biological process

positive regulation of Rac protein signal transduction

Exact source: GO:0035022

Members (25):
- TEK (TEK receptor tyrosine kinase)
- LARGE1 (LARGE xylosyl- and glucuronyltransferase 1)
- MUSK (muscle associated receptor tyrosine kinase)
- CCL19 (C-C motif chemokine ligand 19)
- WNT5A (Wnt family member 5A)
- RASGRF1 (Ras protein specific guanine nucleotide releasing factor 1)
- LRP4 (LDL receptor related protein 4)
- RTN4 (reticulon 4)
- DAG1 (dystroglycan 1)
- FNTA (farnesyltransferase, CAAX box, subunit alpha)
- CRK (CRK proto-oncogene, adaptor protein)
- CCR7 (C-C motif chemokine receptor 7)
- PIK3CB (phosphatidylinositol-4,5-bisphosphate 3-kinase catalytic subunit beta)
- LAMA1 (laminin subunit alpha 1)
- GRB2 (growth factor receptor bound protein 2)
- DOK7 (docking protein 7)
- SNTA1 (syntrophin alpha 1)
- CDKL5 (cyclin dependent kinase like 5)
- PIK3CG (phosphatidylinositol-4,5-bisphosphate 3-kinase catalytic subunit gamma)
- ALS2 (alsin Rho guanine nucleotide exchange factor ALS2)
- AUTS2 (activator of transcription and developmental regulator AUTS2)
- SOS1 (SOS Ras/Rac guanine nucleotide exchange factor 1)
- CRKL (CRK like proto-oncogene, adaptor protein)
- TNS3 (tensin 3)
- SRC (SRC proto-oncogene, non-receptor tyrosine kinase)
